Organism: Homo sapiens
Source: GeneSigDB
Tissue: Breast
Study organism: Human
Platform: affy_U133A
Source paper: PMID 20156340, GENIUS-HER2pos_signature1

Genes (22):
- SP110 (SP110 nuclear body protein)
- WT1 (WT1 transcription factor)
- GRP (gastrin releasing peptide)
- ATP12A (ATPase H+/K+ transporting non-gastric alpha2 subunit)
- COMP (cartilage oligomeric matrix protein)
- ISG20 (interferon stimulated exonuclease gene 20)
- CD52 (CD52 molecule)
- GLRB (glycine receptor beta)
- NFE2 (nuclear factor, erythroid 2)
- ASPN (asporin)
- LCK (LCK proto-oncogene, Src family tyrosine kinase)
- LAMP3 (lysosome associated membrane protein 3)
- WARS1 (tryptophanyl-tRNA synthetase 1)
- MFAP5 (microfibril associated protein 5)
- BST2 (bone marrow stromal cell antigen 2)
- POU2AF1 (POU class 2 homeobox associating factor 1)
- COL11A1 (collagen type XI alpha 1 chain)
- RP11-1280I22.1
- IFI44L (interferon induced protein 44 like)
- SUV39H2 (SUV39H2 histone lysine methyltransferase)
- IFI27 (interferon alpha inducible protein 27)
- COL10A1 (collagen type X alpha 1 chain)

Signature: Breast_HaibeKains10_22genes_GENIUS_HER2pos
Additional file 3-GENIUS HER2+ subtype signature
